GO term: SMN-Sm protein complex
Species: Drosophila melanogaster
Database: Gene Ontology annotations
Description: A protein complex formed by the association of several methylated Sm proteins with the SMN complex; the latter contains the survival motor neuron (SMN) protein and at least eight additional integral components, including the Gemin2-8 and unrip proteins; additional proteins, including galectin-1 and galectin-3, are also found in the SMN-SM complex. The SMN-Sm complex is involved in spliceosomal snRNP assembly in the cytoplasm.
Identifier: GO:0034719
Parent terms: is a Sm-like protein family complex; part of cytoplasm
Child terms with annotated genes: SMN complex (8); SmD-containing SMN-Sm protein complex (2)
Aspect: cellular component
Evidence codes: IBA biological aspect of ancestor

Genes annotated directly (3):
- SmD3 (Small ribonucleoprotein particle protein SmD3): part of, IBA
- SmD1 (Small ribonucleoprotein particle protein SmD1): part of, IBA
- SNRPG (Small nuclear ribonucleoprotein G): part of, IBA

Further genes annotated to more specific terms (8):
Gem2, Gem3, Gem4b, Gem4c, Glos, rig, Smn, wmd
